Organism: Homo sapiens
Source: Probes & Drugs

Targets (4):
- KCNA5 (potassium voltage-gated channel subfamily A member 5): cellular pActivity 5.12
- KCNA6 (potassium voltage-gated channel subfamily A member 6): cellular pActivity 5.43
- KCNA4 (potassium voltage-gated channel subfamily A member 4): cellular pActivity 5.28
- KCNA3 (potassium voltage-gated channel subfamily A member 3): cellular pActivity 5.6

Compound: Hymenidin
